Relations of Homo sapiens TXNDC11 in curated interaction databases, through Pathway Commons

TXNDC11 interacts with ACAA1 (BioGRID) [PMID 21988832]; ADGRG5 (BioGRID) [PMID 33961781]; ANGPTL7 (IntAct/BioGRID) [PMID 28514442, 33961781]; ATXN7 (IntAct/BioGRID) [PMID 21078624]; CCDC102A (BioGRID) [PMID 26186194, 33961781]; CCNA2 (IntAct/BioGRID) [PMID 28514442]; CD14 (BioGRID) [PMID 33961781]; CDHR4 (BioGRID) [PMID 33961781]; CDKN1A (BioGRID) [PMID 21988832]; CEACAM8 (BioGRID) [PMID 33961781]; CFC1 (BioGRID) [PMID 33961781]; CHST8 (IntAct/BioGRID) [PMID 26186194, 28514442, 33961781]; CIT (BioGRID) [PMID 31586073]; CLEC2B (BioGRID) [PMID 33961781]; CLU (IntAct/BioGRID) [PMID 28514442, 33961781]; CREBBP (IntAct/BioGRID) [PMID 26186194, 28514442, 33961781]; CRLF1 (BioGRID) [PMID 33961781]; DCT (IntAct/BioGRID) [PMID 28514442, 33961781]; DUOX1 (IntAct/HPRD) [PMID 15561711]; DUOX2 (IntAct/HPRD) [PMID 15561711]; EDEM2 (IntAct/BioGRID) [PMID 28514442, 32065582, 33961781]; ENO1 (BioGRID) [PMID 22658674]; FBLN7 (IntAct/BioGRID) [PMID 26186194, 28514442, 33961781]; FBXO2 (BioGRID) [PMID 33961781]; FBXO6 (BioGRID) [PMID 22268729].
TXNDC11 interacts with FCGR3B (BioGRID) [PMID 33961781]; FGG (BioGRID) [PMID 33961781]; GFI1B (IntAct/BioGRID/HPRD) [PMID 16713569]; GP9 (BioGRID) [PMID 33961781]; GRIN3B (BioGRID) [PMID 33961781]; HAUS4 (IntAct/BioGRID) [PMID 26186194, 28514442, 33961781]; HLA-C (BioGRID) [PMID 33961781]; HSP90B1 (BioGRID) [PMID 21988832]; HTT (IntAct) [PMID 17500595, 32814053]; IDS (BioGRID) [PMID 33961781]; ITGAD (BioGRID) [PMID 33961781]; KLHL38 (IntAct/BioGRID) [PMID 32296183]; KLK11 (BioGRID) [PMID 26186194]; KLK15 (BioGRID) [PMID 33961781]; KLK5 (BioGRID) [PMID 33961781]; KRT15 (IntAct/BioGRID/HPRD) [PMID 16189514]; KRT18 (BioGRID) [PMID 21988832]; LCN6 (BioGRID) [PMID 33961781]; LYZL2 (BioGRID) [PMID 33961781]; MKRN3 (IntAct/BioGRID) [PMID 32296183]; MOV10 (BioGRID) [PMID 22658674]; MXD3 (IntAct/BioGRID) [PMID 28514442, 33961781]; NCR3 (BioGRID) [PMID 33961781]; NEDD1 (IntAct/BioGRID) [PMID 26496610]; NOS3 (IntAct/BioGRID) [PMID 21163940].
TXNDC11 interacts with NPTN (BioGRID) [PMID 33961781]; NRIP1 (IntAct) [PMID 35914814]; NXF1 (BioGRID) [PMID 22658674]; OLFM1 (BioGRID) [PMID 26186194]; ORC5 (BioGRID) [PMID 21988832]; OS9 (IntAct/BioGRID) [PMID 28514442]; PBXIP1 (BioGRID) [PMID 33961781]; PCM1 (BioGRID) [PMID 33961781]; PCNT (IntAct/BioGRID) [PMID 26186194, 28514442, 33961781]; PDGFRA (BioGRID) [PMID 33961781]; PLPPR2 (BioGRID) [PMID 33961781]; PRPF18 (IntAct) [PMID 32296183]; PSMC5 (IntAct/BioGRID) [PMID 28514442, 33961781]; RAB2B (IntAct/BioGRID) [PMID 32296183]; RACGAP1 (BioGRID) [PMID 21988832]; RBL1 (IntAct/BioGRID) [PMID 26186194, 28514442, 33961781]; RBL2 (IntAct/BioGRID) [PMID 26186194, 28514442, 33961781]; RET (BioGRID) [PMID 33961781]; RPS19 (BioGRID) [PMID 21988832]; RPS6KA5 (BioGRID) [PMID 21988832]; SCARA3 (BioGRID) [PMID 26186194, 33961781]; SDF2L1 (BioGRID) [PMID 33961781]; SHISAL1 (BioGRID) [PMID 33961781]; SOCS3 (BioGRID) [PMID 21988832]; SORT1 (IntAct/BioGRID) [PMID 26496610].
TXNDC11 interacts with ST14 (BioGRID) [PMID 33961781]; STAT5A (BioGRID) [PMID 21988832]; STIM1 (BioGRID) [PMID 33961781]; SULF2 (BioGRID) [PMID 33961781]; SUSD4 (BioGRID) [PMID 26186194]; SYCE1 (BioGRID) [PMID 33961781]; TGOLN2 (BioGRID) [PMID 35696571]; TMEM160 (BioGRID) [PMID 33961781]; TPO (HPRD) [PMID 15561711]; TRIM25 (BioGRID) [PMID 29117863]; TXLNA (IntAct/BioGRID) [PMID 26186194, 28514442, 33961781]; USO1 (IntAct/BioGRID) [PMID 26186194, 28514442, 33961781]; VPS26B (IntAct/BioGRID) [PMID 26496610]; WWOX (BioGRID) [PMID 30619736]; ZNF417 (IntAct/BioGRID) [PMID 32296183]; ZNF703 (BioGRID) [PMID 26186194, 33961781].